# GO0042384 cilium assembly

Organism: Homo sapiens
Source: miEAA, miRWalk GO mature

microRNAs (66):
- hsa-miR-342-3p
- hsa-miR-31-5p
- hsa-miR-324-5p
- hsa-miR-221-3p
- hsa-miR-340-5p
- hsa-miR-23b-3p
- hsa-miR-378a-3p
- hsa-miR-33a-5p
- hsa-miR-193b-3p
- hsa-miR-192-5p
- hsa-miR-10a-5p
- hsa-miR-155-5p
- hsa-miR-92b-3p
- hsa-miR-744-5p
- hsa-miR-1-3p
- hsa-miR-23a-3p
- hsa-miR-125b-5p
- hsa-miR-652-3p
- hsa-miR-92a-3p
- hsa-miR-182-5p
- hsa-miR-7-5p
- hsa-miR-15b-5p
- hsa-miR-16-5p
- hsa-miR-30e-5p
- hsa-miR-328-3p
- hsa-miR-22-3p
- hsa-miR-122-5p
- hsa-miR-148b-3p
- hsa-miR-877-3p
- hsa-let-7b-5p
- hsa-miR-484
- hsa-miR-421
- hsa-miR-373-3p
- hsa-let-7d-5p
- hsa-let-7e-5p
- hsa-miR-30a-5p
- hsa-miR-375-3p
- hsa-miR-218-5p
- hsa-miR-196a-5p
- hsa-miR-26b-5p
- hsa-miR-197-3p
- hsa-miR-335-5p
- hsa-miR-24-3p
- hsa-miR-30c-5p
- hsa-miR-30b-5p
- hsa-miR-149-5p
- hsa-miR-331-3p
- hsa-miR-1229-3p
- hsa-miR-21-5p
- hsa-miR-1301-3p
- hsa-miR-615-3p
- hsa-miR-124-3p
- hsa-miR-222-3p
- hsa-miR-17-5p
- hsa-miR-98-5p
- hsa-miR-93-3p
- hsa-miR-9-5p
- hsa-miR-320a-3p
- hsa-miR-128-3p
- hsa-miR-106a-5p
- hsa-miR-125a-3p
- hsa-miR-99b-3p
- hsa-miR-200c-3p
- hsa-miR-32-5p
- hsa-let-7a-5p
- hsa-miR-20a-5p
